# cone dystrophy

Organism: Rattus norvegicus
Source: Rat Genome Database disease ontology annotations
Evidence codes: ISO sequence orthology; ISS sequence or structural similarity

A retinal disease that is characterized by the loss of cone cells, the photoreceptors responsible for both central and color vision.

Genes annotated directly (9):
- Abca4 (ATP binding cassette subfamily A member 4): ISO from ClinVar PMID:10958761
- Wdr19 (WD repeat domain 19): ISO from ClinVar PMID:22019273
- Yap1 (Yes1 associated transcriptional regulator): ISS from MouseDO
- Pde6c (phosphodiesterase 6C): ISO from ClinVar PMID:25741868
- Cnga3 (cyclic nucleotide gated channel subunit alpha 3): ISO from ClinVar PMID:18521937
- Rab28 (RAB28, member RAS oncogene family): ISO from ClinVar PMID:25741868
- Cacna2d4 (calcium voltage-gated channel auxiliary subunit alpha2delta 4): ISO from ClinVar
- Rpgr (retinitis pigmentosa GTPase regulator): ISO from ClinVar PMID:11875055
- Abhd12 (abhydrolase domain containing 12, lysophospholipase): ISO from ClinVar

Further genes annotated to more specific terms (2):
Kcnv2, Pde6h

Identifier: DOID:0050795
Synonyms: retinal cone dystrophy
Parent terms: is a retinal disease
Child terms with annotated genes: cone dystrophy with supernormal rod responses (1); retinal cone dystrophy 4 (1); achromatopsia 6 (1); Cone Dystrophy 4 (1)
